Organism: Drosophila melanogaster
Source: Gene Ontology annotations
Aspect: cellular component
Evidence codes: IDA direct assay; IEA electronic annotation

Genes annotated directly (4):
- pHCl-2 (pH-sensitive chloride channel 2): located in, IEA
- Cln3 (Cln3): located in, IDA PMID:28365214
- Tmem214 (Transmembrane protein 214): located in, IDA PMID:36657508
- Cad99C (Cadherin 99C): located in, IEA

Further genes annotated to more specific terms (5):
- Sos (Son of sevenless)
- PIP5K59B (Phosphatidylinositol 4-phosphate 5-kinase 59B)
- trp (transient receptor potential)
- boss (bride of sevenless)
- trpl (transient receptor potential-like)

GO term: microvillus membrane
The portion of the plasma membrane surrounding a microvillus.
Identifier: GO:0031528
Parent terms: is a cell projection membrane; part of microvillus
Child terms with annotated genes: rhabdomere microvillus membrane (5)
